Organism: Mus musculus
Source: CellMarker 2.0
Tissue: Undefined
Condition: normal

Marker genes (7):
- Ccr7 (C-C motif chemokine receptor 7): reported as CD197; company (PMID )
- Cd44 (CD44 antigen): company (PMID )
- Il7r (interleukin 7 receptor): reported as CD127; company (PMID )
- Eomes (eomesodermin): company (PMID )
- T-bet: company (PMID )
- Sell (selectin, lymphocyte): reported as CD62L; company (PMID )
- Bcl-6: company (PMID )

Cell type: Central memory T cell, Undefined
Cell Ontology: CL:0000813
